ILF3 (Homo sapiens): relations recorded in curated interaction databases (part 1 of 2)

ILF3 interacts with AAR2 (BioGRID) [PMID 28515276]; AATF (BioGRID) [PMID 31363146]; ABL1 (IntAct/BioGRID) [PMID 25852190]; ABT1 (BioGRID) [PMID 33961781]; ACTA1 (BioGRID) [PMID 35831314]; ACTB (BioGRID) [PMID 35831314]; ACTG1 (BioGRID) [PMID 22751105, 35831314]; ACTN4 (BioGRID) [PMID 35831314]; ADAR (IntAct/BioGRID/HPRD) [PMID 16055709, 17079286, 22810585, 29395067, 32433965, 33961781 and 1 more]; ADARB1 (BioGRID) [PMID 32433965, 33961781]; AGO1 (IntAct/BioGRID) [PMID 17932509]; AGO2 (IntAct/BioGRID) [PMID 17932509, 35831314]; AGR2 (BioGRID) [PMID 30575818]; AIMP2 (BioGRID) [PMID 35546148]; ALDH16A1 (BioGRID) [PMID 31536960]; ALDH18A1 (BioGRID) [PMID 22939629]; ANGEL2 (BioGRID) [PMID 33961781]; ANKRD17 (BioGRID) [PMID 35271311]; ANLN (BioGRID) [PMID 31586073]; APEX1 (IntAct) [PMID 20808282]; API5 (BioGRID) [PMID 27684187, 35831314]; APOBEC3C (BioGRID) [PMID 33961781]; ARAF (BioGRID) [PMID 29777862]; ARHGAP24 (BioGRID) [PMID 36168627]; ARIH2 (BioGRID) [PMID 31253590].
ILF3 interacts with ARRB2 (IntAct/BioGRID) [PMID 17620599]; ATF1 (BioGRID) [PMID 11438536, 29884807, 35271311, 35831314]; ATG13 (BioGRID) [PMID 35271311]; ATG4B (BioGRID) [PMID 35271311]; ATP1A1 (BioGRID) [PMID 35681168]; ATXN2 (BioGRID) [PMID 35831314]; AURKA (BioGRID) [PMID 23443559]; BAG1 (BioGRID) [PMID 34428256]; BAG2 (IntAct) [PMID 18457437]; BAP1 (BioGRID) [PMID 35446349]; BBX (BioGRID) [PMID 33961781]; BGLT3 (BioGRID) [PMID 32347575]; BIRC2 (BioGRID) [PMID 19893574]; BIRC3 (BioGRID) [PMID 30948266]; BLZF1 (HPRD) [PMID 11739746]; BMI1 (IntAct/BioGRID) [PMID 24457600, 34316702]; BMS1 (BioGRID) [PMID 33961781]; BRCA1 (BioGRID) [PMID 26831064]; BRD4 (BioGRID) [PMID 31239290, 32416067, 35987950]; BRD7 (BioGRID) [PMID 30940648]; BRIX1 (BioGRID) [PMID 33961781, 35271311]; BTF3 (BioGRID) [PMID 33644029]; BTRC (BioGRID) [PMID 36199071]; BUD13 (BioGRID) [PMID 33961781]; C1QBP (BioGRID) [PMID 35831314].
ILF3 interacts with C8orf33 (BioGRID) [PMID 33961781]; CACYBP (BioGRID) [PMID 35831314]; CAND1 (IntAct/BioGRID) [PMID 21145461]; CAPRIN1 (BioGRID) [PMID 35271311]; CAST (BioGRID) [PMID 35831314]; CAVIN1 (BioGRID) [PMID 22939629]; CAVIN3 (BioGRID) [PMID 22939629]; CBX6 (IntAct) [PMID 21282530]; CBX8 (IntAct/BioGRID) [PMID 21282530]; CCAT1 (BioGRID) [PMID 34431227]; CCDC124 (BioGRID) [PMID 35271311]; CCDC8 (BioGRID) [PMID 24711643]; CCDC86 (BioGRID) [PMID 33961781]; CCNF (BioGRID) [PMID 36114006]; CCP110 (IntAct) [PMID 35709258]; CCT7 (BioGRID) [PMID 35831314]; CDC5L (BioGRID) [PMID 20467437]; CDK2 (BioGRID) [PMID 21319273]; CDK9 (BioGRID) [PMID 26209609]; CEBPZ (BioGRID) [PMID 29395067, 33961781]; CELF1 (BioGRID) [PMID 29395067]; CENPC (BioGRID) [PMID 33961781]; CENPU (BioGRID) [PMID 33961781]; CENPV (BioGRID) [PMID 33961781]; CEP135 (IntAct) [PMID 35709258].
ILF3 interacts with CEP63 (IntAct) [PMID 35709258]; CFTR (IntAct) [PMID 29924966, 36012204]; CHCHD4 (BioGRID) [PMID 22939629]; CHD3 (BioGRID) [PMID 28977666]; CHD4 (BioGRID) [PMID 28977666]; CHMP4B (BioGRID) [PMID 31586073]; CHMP4C (BioGRID) [PMID 31586073]; CIT (BioGRID) [PMID 31586073]; CKAP5 (BioGRID) [PMID 35831314]; CKB (BioGRID) [PMID 35831314]; CMTR1 (BioGRID) [PMID 30320910]; CNDP2 (BioGRID) [PMID 35831314]; COBLL1 (BioGRID) [PMID 35271311]; COLGALT1 (BioGRID) [PMID 35831314]; COPB2 (BioGRID) [PMID 35271311]; COPS5 (IntAct/BioGRID) [PMID 21145461]; CORO1B (BioGRID) [PMID 31536960]; CORO1C (BioGRID) [PMID 31536960]; CPOX (BioGRID) [PMID 35831314]; CRY1 (IntAct/BioGRID) [PMID 23133559, 25756610]; CSF2 (BioGRID) [PMID 12565831]; CSNK2A1 (BioGRID) [PMID 30855574]; CTBP1 (IntAct) [PMID 31041561]; CTCF (IntAct/BioGRID) [PMID 34591612, 35271311]; CTDSPL2 (BioGRID) [PMID 26674342].
ILF3 interacts with CTNNB1 (BioGRID) [PMID 27684187]; CUEDC1 (IntAct/BioGRID) [PMID 30021884]; CUL1 (IntAct/BioGRID) [PMID 21145461]; CUL2 (IntAct/BioGRID) [PMID 21145461]; CUL3 (IntAct/BioGRID) [PMID 21145461, 35563538]; CUL4B (BioGRID) [PMID 28225217]; CUL5 (IntAct/BioGRID) [PMID 21145461]; CUL7 (BioGRID) [PMID 24711643]; CWF19L2 (BioGRID) [PMID 35271311]; CYLD (BioGRID) [PMID 27591049, 31067453]; DAP3 (BioGRID) [PMID 29395067]; DAZL (BioGRID) [PMID 29395067]; DCUN1D1 (IntAct/BioGRID) [PMID 21145461]; DDRGK1 (BioGRID) [PMID 32807901]; DDX1 (BioGRID) [PMID 35831314]; DDX10 (BioGRID) [PMID 33961781]; DDX17 (BioGRID) [PMID 35271311, 35831314]; DDX21 (BioGRID) [PMID 33961781, 35271311]; DDX31 (BioGRID) [PMID 29395067, 33961781]; DDX39A (BioGRID) [PMID 22751105, 35831314]; DDX3X (IntAct/BioGRID) [PMID 23986595, 35831314]; DDX5 (BioGRID) [PMID 35271311, 35831314]; DDX51 (BioGRID) [PMID 33961781]; DDX54 (BioGRID) [PMID 33961781]; DDX6 (IntAct/BioGRID) [PMID 23986595, 35271311].
ILF3 interacts with DGCR8 (BioGRID) [PMID 17765891, 33961781]; DHODH (BioGRID) [PMID 22939629]; DHX15 (BioGRID) [PMID 35831314]; DHX16 (BioGRID) [PMID 26344197]; DHX30 (BioGRID) [PMID 22939629, 33961781, 35271311]; DHX9 (IntAct/BioGRID/HPRD) [PMID 12946349, 22751105, 22939629, 23986595, 31536960, 35271311 and 1 more]; DIAPH1 (BioGRID) [PMID 35831314]; DICER1 (BioGRID) [PMID 35271311]; DIMT1 (BioGRID) [PMID 27684187]; DLAT (BioGRID) [PMID 31536960]; DNAJC1 (BioGRID) [PMID 33957083]; DNAJC2 (BioGRID) [PMID 33957083]; DOT1L (BioGRID) [PMID 35850772]; DPP4 (BioGRID) [PMID 34709727]; DROSHA (BioGRID) [PMID 33961781]; DSP (BioGRID) [PMID 35831314]; DUSP1 (IntAct/BioGRID) [PMID 31980649]; DUX4 (IntAct/BioGRID) [PMID 26816005]; DYNLL1 (BioGRID) [PMID 35831314]; EBNA1BP2 (BioGRID) [PMID 33961781]; ECT2 (BioGRID) [PMID 31586073]; EED (BioGRID) [PMID 24457600]; EEF1A1 (IntAct/BioGRID) [PMID 20808282, 22751105]; EEF2 (IntAct) [PMID 20808282]; EFTUD2 (BioGRID) [PMID 28515276].
ILF3 interacts with EGFR (IntAct/BioGRID) [PMID 24780295]; EIF2A (BioGRID) [PMID 18337511]; EIF2AK2 (IntAct/BioGRID/HPRD) [PMID 10320367, 10400669, 11438536, 11438540, 17079286, 32707033 and 1 more]; EIF2AK3 (BioGRID) [PMID 26472337]; EIF2S1 (BioGRID/HPRD) [PMID 11739746, 35831314]; EIF2S2 (BioGRID/HPRD) [PMID 11739746, 35831314]; EIF2S3 (BioGRID) [PMID 35271311, 35831314]; EIF3A (BioGRID) [PMID 35271311]; EIF3E (IntAct/BioGRID) [PMID 26496610]; EIF3H (BioGRID) [PMID 32269044, 35271311]; EIF3M (BioGRID) [PMID 35271311]; EIF4A3 (IntAct/BioGRID) [PMID 23084401, 35831314]; ELAVL1 (BioGRID) [PMID 29395067, 35271311]; ELAVL2 (BioGRID) [PMID 33961781]; ELOVL7 (BioGRID) [PMID 22751105]; EMC1 (BioGRID) [PMID 22939629]; EMC9 (BioGRID) [PMID 35271311]; ENY2 (BioGRID) [PMID 35271311]; EP300 (IntAct/BioGRID) [PMID 20808282, 33742100]; EPRS1 (BioGRID) [PMID 31536960, 35831314]; ERBB2 (IntAct/BioGRID) [PMID 31980649]; ERG (BioGRID) [PMID 24591637]; ESR1 (IntAct/BioGRID) [PMID 20348541, 21182205, 33731348]; EWSR1 (BioGRID) [PMID 29884807, 35831314]; EZH2 (BioGRID) [PMID 24457600, 36517590].
ILF3 interacts with FAF1 (BioGRID) [PMID 28443643]; FAM120A (BioGRID) [PMID 33961781, 35271311]; FANCD2 (BioGRID) [PMID 31180492]; FASTKD2 (BioGRID) [PMID 35271311]; FBP1 (BioGRID) [PMID 32041737]; FBXO6 (BioGRID) [PMID 22268729]; FBXW11 (BioGRID) [PMID 25332235, 25515538]; FGF11 (BioGRID) [PMID 28027390]; FLOT1 (BioGRID) [PMID 22751105]; FMR1 (IntAct) [PMID 32525608]; FN1 (IntAct/BioGRID) [PMID 19738201]; FOXC1 (BioGRID) [PMID 34551306]; FTSJ3 (BioGRID) [PMID 29395067, 33961781, 35271311]; FUS (IntAct/BioGRID/HPRD) [PMID 11438536, 27460707, 29884807, 35271311, 35831314]; FXR2 (BioGRID) [PMID 33961781]; FYN (IntAct/BioGRID) [PMID 31980649]; FZR1 (BioGRID) [PMID 33306668]; G3BP2 (BioGRID) [PMID 35271311]; GAA (BioGRID) [PMID 22939629]; GABARAP (IntAct) [PMID 20562859]; GABARAPL1 (IntAct) [PMID 20562859]; GABARAPL2 (IntAct) [PMID 20562859]; GAPDH (BioGRID) [PMID 35831314]; GART (BioGRID) [PMID 35831314]; GATA4 (BioGRID) [PMID 35182466].
ILF3 interacts with GDF9 (IntAct/BioGRID/HPRD) [PMID 16169070]; GLDC (BioGRID) [PMID 34244482]; GLE1 (BioGRID) [PMID 33961781]; GLI1 (BioGRID) [PMID 31462707]; GLYR1 (BioGRID) [PMID 33961781]; GNL2 (BioGRID) [PMID 29395067, 33961781]; GNL3 (BioGRID) [PMID 35271311]; GON4L (BioGRID) [PMID 35271311]; GPC1 (BioGRID) [PMID 27576135]; GRB2 (IntAct) [PMID 12577067]; GRK5 (BioGRID) [PMID 22952844]; GRSF1 (BioGRID) [PMID 29395067, 32877691]; GRWD1 (BioGRID) [PMID 29991511]; GSPT1 (BioGRID) [PMID 35271311]; GTPBP10 (BioGRID) [PMID 33961781]; GTPBP4 (BioGRID) [PMID 33961781, 35271311]; H1-1 (BioGRID) [PMID 35831314]; H1-10 (BioGRID) [PMID 35271311]; H1-2 (BioGRID) [PMID 33961781]; H1-3 (BioGRID) [PMID 33961781]; H1-4 (BioGRID) [PMID 22751105]; H2AC11 (BioGRID) [PMID 22751105]; H2AC13 (BioGRID) [PMID 22751105]; H2AC15 (BioGRID) [PMID 22751105]; H2AC16 (BioGRID) [PMID 22751105].
ILF3 interacts with H2AC17 (BioGRID) [PMID 22751105]; H2BC21 (BioGRID) [PMID 22751105]; H3C1 (BioGRID) [PMID 26527279]; H3C10 (BioGRID) [PMID 26527279]; H3C11 (BioGRID) [PMID 26527279]; H3C12 (BioGRID) [PMID 26527279]; H3C2 (BioGRID) [PMID 26527279]; H3C3 (BioGRID) [PMID 26527279]; H3C4 (BioGRID) [PMID 26527279]; H3C6 (BioGRID) [PMID 26527279]; H3C7 (BioGRID) [PMID 26527279]; H3C8 (BioGRID) [PMID 26527279]; H4C1 (BioGRID) [PMID 30804502]; H4C11 (BioGRID) [PMID 30804502]; H4C12 (BioGRID) [PMID 30804502]; H4C13 (BioGRID) [PMID 30804502]; H4C14 (BioGRID) [PMID 30804502]; H4C15 (BioGRID) [PMID 30804502]; H4C16 (BioGRID) [PMID 30804502]; H4C2 (BioGRID) [PMID 30804502]; H4C3 (BioGRID) [PMID 30804502]; H4C4 (BioGRID) [PMID 30804502]; H4C5 (BioGRID) [PMID 30804502]; H4C6 (BioGRID) [PMID 30804502]; H4C8 (BioGRID) [PMID 30804502].
ILF3 interacts with H4C9 (BioGRID) [PMID 30804502]; HACD3 (BioGRID) [PMID 31536960]; HDAC2 (BioGRID) [PMID 30737378]; HDAC5 (BioGRID) [PMID 21081666]; HDGF (BioGRID) [PMID 35831314]; HDLBP (BioGRID) [PMID 35831314, 36244648]; HERC5 (BioGRID) [PMID 33961781]; HEXIM1 (BioGRID) [PMID 29845934]; HNRNPA0 (BioGRID) [PMID 35271311]; HNRNPA1 (IntAct/BioGRID) [PMID 17643375, 25324306, 26496610, 34079125, 35271311, 35831314]; HNRNPA2B1 (IntAct/DIP/BioGRID) [PMID 23976881, 29395067, 35271311, 35831314]; HNRNPA3 (BioGRID) [PMID 29395067, 35271311]; HNRNPAB (BioGRID) [PMID 29395067, 35271311, 35831314]; HNRNPC (IntAct/DIP/BioGRID) [PMID 18337511, 29395067, 33961781, 35271311]; HNRNPD (BioGRID) [PMID 35271311, 35831314]; HNRNPDL (BioGRID) [PMID 35271311, 35831314]; HNRNPH1 (BioGRID) [PMID 35271311, 35831314]; HNRNPH2 (IntAct/BioGRID) [PMID 22365833]; HNRNPK (BioGRID) [PMID 22939629, 29395067, 35831314]; HNRNPL (IntAct/DIP/BioGRID) [PMID 23976881, 35271311, 35831314]; HNRNPM (BioGRID) [PMID 35831314]; HNRNPR (IntAct/BioGRID) [PMID 20808282, 22939629, 29395067, 35271311, 35831314]; HNRNPU (IntAct/BioGRID) [PMID 26496610, 35271311, 35831314]; HNRNPUL1 (BioGRID) [PMID 35831314]; HNRNPUL2 (BioGRID) [PMID 35271311].
ILF3 interacts with HP1BP3 (BioGRID) [PMID 33961781]; HSD17B4 (BioGRID) [PMID 31536960]; HSF1 (BioGRID) [PMID 35831314, 36339263]; HSP90AA1 (BioGRID) [PMID 22751105]; HSPA1A (IntAct/BioGRID) [PMID 20808282, 35831314]; HSPA1B (IntAct/BioGRID) [PMID 20808282, 35831314]; HSPA5 (BioGRID) [PMID 22939629, 35831314]; HSPA7 (BioGRID) [PMID 35831314]; HSPA8 (BioGRID) [PMID 35831314]; HSPA9 (BioGRID) [PMID 35831314]; HSPB1 (BioGRID) [PMID 35831314]; HSPD1 (BioGRID) [PMID 35831314]; HUWE1 (BioGRID) [PMID 25147182]; IARS2 (BioGRID) [PMID 22939629]; ICAM1 (BioGRID) [PMID 23463506]; IFI16 (BioGRID) [PMID 31665637]; IFIT2 (IntAct/BioGRID) [PMID 21642987]; IFIT3 (IntAct/BioGRID) [PMID 21642987]; IGF2BP1 (IntAct/BioGRID) [PMID 19029303, 35271311]; IGF2BP2 (IntAct/BioGRID) [PMID 23986595, 35271311]; IGF2BP3 (BioGRID) [PMID 35271311]; IGKC (BioGRID) [PMID 22751105]; IGSF8 (BioGRID) [PMID 23463506]; IKZF1 (BioGRID) [PMID 35583604]; IKZF3 (BioGRID) [PMID 35583604].
ILF3 interacts with IL18 (BioGRID) [PMID 35831314]; IL7R (BioGRID) [PMID 23151878]; ILF2 (IntAct/BioGRID/HPRD) [PMID 11438540, 11739746, 16055709, 17389650, 20808282, 21969602 and 9 more]; ILK (IntAct/BioGRID) [PMID 25852190]; IMP4 (BioGRID) [PMID 33961781]; IQGAP1 (BioGRID) [PMID 35831314]; ISG15 (BioGRID) [PMID 33024031]; ITFG1 (BioGRID) [PMID 25437307]; ITGA4 (BioGRID) [PMID 22623428]; IVNS1ABP (BioGRID) [PMID 23825951]; JUN (IntAct) [PMID 25609649]; JUP (BioGRID) [PMID 22939629]; KARS1 (BioGRID) [PMID 31536960]; KHDRBS1 (BioGRID) [PMID 35271311]; KHDRBS2 (BioGRID) [PMID 17643375]; KIAA0825 (BioGRID) [PMID 22751105]; KIF14 (BioGRID) [PMID 31586073]; KIF20A (BioGRID) [PMID 31586073]; KIF23 (BioGRID) [PMID 31586073]; KIF5C (BioGRID) [PMID 22751105]; KNOP1 (BioGRID) [PMID 33961781]; KPNA1 (BioGRID) [PMID 35271311]; KPNA3 (BioGRID) [PMID 35271311]; KPNA6 (BioGRID) [PMID 35271311]; KPNB1 (BioGRID) [PMID 35271311].
ILF3 interacts with KRR1 (BioGRID) [PMID 29395067]; KRT17 (BioGRID) [PMID 22939629]; KRTAP4-12 (BioGRID/HPRD) [PMID 16189514]; LAMP1 (BioGRID) [PMID 22939629]; LAMTOR2 (BioGRID) [PMID 22939629]; LARP1 (IntAct/BioGRID) [PMID 23986595, 35271311]; LARP1B (BioGRID) [PMID 33961781]; LARP7 (BioGRID) [PMID 29845934, 35271311]; LAS1L (BioGRID) [PMID 29395067]; LEMD3 (BioGRID) [PMID 35831314]; LETM1 (BioGRID) [PMID 22939629]; LGALS9 (BioGRID) [PMID 31995728]; LGR4 (BioGRID) [PMID 24639526]; LIN28A (IntAct) [PMID 34816099]; LINC00624 (BioGRID) [PMID 36252997]; LLPH (BioGRID) [PMID 35271311]; LMNA (BioGRID) [PMID 25948554]; LMNB1 (BioGRID) [PMID 22939629, 35831314]; LMO7 (BioGRID) [PMID 22939629]; LNX1 (BioGRID) [PMID 22889411]; LOXL2 (BioGRID) [PMID 31409639]; LPCAT1 (BioGRID) [PMID 22939629]; LRPPRC (BioGRID) [PMID 22939629, 31536960]; LRRC59 (BioGRID) [PMID 22939629, 31536960, 32788342]; LSM14A (BioGRID) [PMID 35271311].
ILF3 interacts with LSM2 (BioGRID) [PMID 22939629]; LSM3 (BioGRID) [PMID 26344197]; MAD1L1 (BioGRID) [PMID 35831314]; MAGEA11 (BioGRID/HPRD) [PMID 16189514]; MAGEB2 (BioGRID) [PMID 33961781]; MAGOH (IntAct/BioGRID) [PMID 23084401]; MALAT1 (BioGRID) [PMID 22751105, 28973437]; MAP1LC3A (IntAct) [PMID 20562859]; MAP1LC3B (IntAct) [PMID 20562859]; MAP2K3 (BioGRID) [PMID 27684187]; MAP4 (BioGRID) [PMID 35271311]; MAPK1 (BioGRID) [PMID 31772275]; MAPK13 (IntAct) [PMID 19135240]; MAPK3 (BioGRID) [PMID 31772275]; MAPT (IntAct) [PMID 26269332, 35063084]; MARCHF3 (BioGRID) [PMID 32614325]; MATR3 (IntAct/BioGRID) [PMID 26496610, 29511296, 29884807]; MBD6 (BioGRID) [PMID 36180891]; MCM2 (IntAct/BioGRID) [PMID 20808282, 25963833]; MCM3 (IntAct) [PMID 20808282]; MCM4 (IntAct) [PMID 20808282]; MCM5 (IntAct/BioGRID) [PMID 20808282, 25963833]; MCM6 (IntAct) [PMID 20808282]; MCM7 (IntAct) [PMID 20808282, 23764002]; MDFI (BioGRID/HPRD) [PMID 16189514].
ILF3 interacts with MDM2 (BioGRID) [PMID 24147044]; MEN1 (BioGRID) [PMID 35850772]; MEPCE (BioGRID) [PMID 17643375, 29845934]; METAP2 (BioGRID) [PMID 35271311]; METTL14 (IntAct/BioGRID) [PMID 29507755]; MEX3C (BioGRID) [PMID 26471122]; MFF (BioGRID) [PMID 22939629]; MKRN1 (BioGRID) [PMID 31640799]; MORF4L1 (IntAct) [PMID 20808282]; MORF4L2 (IntAct) [PMID 20808282]; MOV10 (BioGRID) [PMID 22939629]; MPHOSPH10 (BioGRID) [PMID 33961781]; MPHOSPH6 (BioGRID) [PMID 22751105]; MPHOSPH8 (IntAct/BioGRID) [PMID 26496610]; MRE11 (IntAct) [PMID 20808282]; MRPL1 (BioGRID) [PMID 22939629]; MRPL10 (BioGRID) [PMID 22939629]; MRPL11 (BioGRID) [PMID 22939629]; MRPL12 (BioGRID) [PMID 22939629]; MRPL15 (BioGRID) [PMID 22939629]; MRPL17 (BioGRID) [PMID 22939629]; MRPL20 (BioGRID) [PMID 22939629]; MRPL23 (BioGRID) [PMID 22939629]; MRPL32 (BioGRID) [PMID 22939629]; MRPL38 (BioGRID) [PMID 22939629].
ILF3 interacts with MRPL39 (BioGRID) [PMID 22939629]; MRPL4 (BioGRID) [PMID 22939629]; MRPL40 (BioGRID) [PMID 22939629]; MRPL41 (BioGRID) [PMID 22939629]; MRPL42 (BioGRID) [PMID 22939629]; MRPL44 (BioGRID) [PMID 22939629]; MRPL45 (BioGRID) [PMID 22939629]; MRPL55 (BioGRID) [PMID 22939629]; MRPL9 (BioGRID) [PMID 22939629]; MRPS10 (BioGRID) [PMID 22939629]; MRPS14 (BioGRID) [PMID 22939629]; MRPS23 (BioGRID) [PMID 35831314]; MRPS27 (BioGRID) [PMID 22939629]; MRPS35 (BioGRID) [PMID 22939629]; MRPS5 (BioGRID) [PMID 22939629]; MRPS9 (BioGRID) [PMID 22939629]; MTDH (IntAct/BioGRID) [PMID 34591612]; MTERF3 (BioGRID) [PMID 32877691]; MTF1 (BioGRID) [PMID 28416769]; MTHFD1 (BioGRID) [PMID 35831314]; MTRFR (BioGRID) [PMID 32877691]; MYC (BioGRID) [PMID 29467282, 32140074, 35013218, 36424410]; MYCN (BioGRID) [PMID 35013218]; MYH10 (BioGRID) [PMID 22939629]; MYO1C (BioGRID) [PMID 22939629].
ILF3 interacts with MYO1E (BioGRID) [PMID 22939629]; NAA40 (BioGRID) [PMID 33916271]; NBEAL2 (IntAct) [PMID 29187380]; NCAPH (BioGRID) [PMID 35271311]; NCBP1 (IntAct/BioGRID) [PMID 32960270, 35831314]; NCBP2 (IntAct) [PMID 32960270]; NCBP3 (IntAct) [PMID 32960270]; NCL (BioGRID) [PMID 22939629, 27049334, 35831314]; NCLN (BioGRID) [PMID 22939629]; NDN (BioGRID) [PMID 32529326]; NDRG1 (IntAct/BioGRID/HPRD) [PMID 17220478]; NDUFA2 (BioGRID) [PMID 22939629]; NDUFB9 (BioGRID) [PMID 22939629]; NDUFS6 (BioGRID) [PMID 22939629]; NDUFV1 (BioGRID) [PMID 22939629]; NDUFV3 (BioGRID) [PMID 22939629]; NEDD8 (IntAct/BioGRID) [PMID 21145461]; NEK4 (IntAct/BioGRID) [PMID 25798074]; NEPRO (BioGRID) [PMID 29395067]; NFX1 (BioGRID) [PMID 31059266]; NFXL1 (BioGRID) [PMID 22939629]; NIFK (BioGRID) [PMID 29395067, 34079125]; NIP7 (BioGRID) [PMID 33961781]; NKRF (BioGRID) [PMID 29395067, 35271311]; NLRP7 (BioGRID) [PMID 33838681].
ILF3 interacts with NMI (BioGRID) [PMID 35831314]; NMNAT1 (BioGRID) [PMID 33961781]; NOC2L (BioGRID) [PMID 33961781]; NOC3L (BioGRID) [PMID 29395067, 33961781]; NOC4L (BioGRID) [PMID 29395067]; NOL8 (BioGRID) [PMID 29395067, 33961781]; NOMO1 (BioGRID) [PMID 22939629]; NOP56 (BioGRID) [PMID 12777385]; NPM1 (BioGRID) [PMID 29395067, 35271311]; NR2C2 (BioGRID) [PMID 30463901]; NR5A2 (BioGRID) [PMID 21554248]; NSA2 (BioGRID) [PMID 33961781]; NSD1 (BioGRID) [PMID 33961781]; NSD2 (BioGRID) [PMID 33961781]; NSRP1 (BioGRID) [PMID 35831314]; NTRK1 (BioGRID) [PMID 25921289]; NUCKS1 (BioGRID) [PMID 22939629]; NUDCD2 (BioGRID) [PMID 32665550]; NUP35 (BioGRID) [PMID 22939629]; NUP58 (BioGRID) [PMID 22939629]; NUPR1 (BioGRID) [PMID 32780723]; NVL (BioGRID) [PMID 33961781]; NXF1 (BioGRID) [PMID 18337511]; OBSL1 (BioGRID) [PMID 24711643]; OCIAD2 (BioGRID) [PMID 22939629].
ILF3 interacts with ODF2 (IntAct) [PMID 35709258]; OGT (BioGRID) [PMID 32994395]; OPA1 (BioGRID) [PMID 22939629]; ORC2 (IntAct) [PMID 20808282]; PABPC1 (BioGRID) [PMID 22751105, 22939629, 35831314]; PABPC4 (BioGRID) [PMID 35831314]; PABPC4L (BioGRID) [PMID 33961781]; PABPC5 (BioGRID) [PMID 33961781]; PABPN1 (IntAct/BioGRID) [PMID 23986595, 35831314]; PAGE4 (BioGRID) [PMID 32698014]; PAK4 (IntAct) [PMID 29100370]; PARN (BioGRID) [PMID 29395067]; PARP1 (BioGRID) [PMID 31536960]; PARS2 (BioGRID) [PMID 31536960]; PATZ1 (BioGRID) [PMID 33961781]; PC (BioGRID) [PMID 22939629]; PCBD2 (BioGRID) [PMID 22751105]; PCBP1 (BioGRID) [PMID 27684187]; PDCD11 (BioGRID) [PMID 33961781]; PDCD4 (BioGRID) [PMID 35831314]; PDHX (BioGRID) [PMID 31536960]; PDIA4 (BioGRID) [PMID 22939629]; PDLIM5 (BioGRID) [PMID 35831314]; PDP1 (BioGRID) [PMID 35831314]; PDZD8 (BioGRID) [PMID 35271311].
ILF3 interacts with PES1 (BioGRID) [PMID 29395067]; PGAM5 (BioGRID) [PMID 31536960]; PGRMC1 (BioGRID) [PMID 22939629]; PHACTR3 (IntAct/BioGRID) [PMID 28330616]; PHB1 (BioGRID) [PMID 27025967, 31536960]; PHB2 (BioGRID) [PMID 22751105, 22939629, 31536960]; PHGDH (BioGRID) [PMID 31772275]; PICALM (BioGRID) [PMID 22939629]; PIH1D1 (BioGRID) [PMID 28515276]; PIK3CA (BioGRID) [PMID 35271311]; PINK1 (BioGRID) [PMID 31300519]; PLEKHA4 (BioGRID) [PMID 31091453]; PLOD2 (BioGRID) [PMID 35831314]; PLP2 (BioGRID) [PMID 22939629]; PLPP1 (BioGRID) [PMID 22939629]; PLSCR1 (BioGRID/HPRD) [PMID 16189514, 25416956]; PLXNC1 (BioGRID) [PMID 22751105]; PML (BioGRID) [PMID 34795231]; POC5 (IntAct) [PMID 35709258]; POLR2A (BioGRID) [PMID 22939629]; POP1 (BioGRID) [PMID 35271311]; PPARG (BioGRID) [PMID 30699358]; PPP1CA (IntAct) [PMID 25593058]; PPP1CB (IntAct/BioGRID) [PMID 26496610]; PPP1CC (IntAct/BioGRID) [PMID 26496610, 30344098].